# double-strand break repair via homologous recombination (GO:0000724)

Organism: Drosophila melanogaster
Source: FlyEnrichr library GO Biological Process 2018
Set type: genes annotated to a Gene Ontology biological process

Genes (38):
koi, mus201, okr, qjt, Fancm, spn-A, Sld5, Sem1, Caf1-180, nbs, Psf2, Nse1, mei-9, Blm, Su(var)2-10, RPA1, Cdc45, RPA3, spag4, Hus1-like, Nipped-B, Top3alpha, PolH, CG14803, Gen,
PolZ1, Rad60, RecQ4, Nup107, Brca2, CG5790, Nup160, PolD3, mei-41, dgrn, mus81, Cdc7, RecQ5
